# uridine biosynthetic process

Organism: Saccharomyces cerevisiae S288C
Source: Gene Ontology annotations
Aspect: biological process
Evidence codes: IBA biological aspect of ancestor

The chemical reactions and pathways resulting in the formation of uridine, uracil riboside, a ribonucleoside very widely distributed but occurring almost entirely as phosphoric esters in ribonucleotides and ribonucleic acids.

Genes annotated directly (1):
- CDD1 (cytidine deaminase): involved in, IBA

Identifier: GO:0046109
Synonyms: uridine anabolism; uridine biosynthesis; uridine formation; uridine synthesis
Parent terms: is a uridine metabolic process; is a pyrimidine ribonucleoside biosynthetic process
